# phenylacetyl-CoA 1,2-epoxidase activity

Organism: Escherichia coli K-12
Source: Gene Ontology annotations
Aspect: molecular function
Evidence codes: IDA direct assay; IEA electronic annotation

Catalysis of the reaction: phenylacetyl-CoA + H+ + NADPH + O2 = 2-(1,2-epoxy-1,2-dihydrophenyl)acetyl-CoA + H2O + NADP+.

Genes annotated directly (1):
- paaA (phenylacetyl-CoA 1,2-epoxidase, monooxygenase subunit): enables, IEA

Complexes and other annotated entities (1):
- paaABCE phenylacetyl-CoA monooxygenase complex: enables, IDA PMID:21247899

Identifier: GO:0097266
Synonyms: phenylacetyl-CoA epoxidase activity
Parent terms: is a oxidoreductase activity, acting on paired donors, with incorporation or reduction of molecular oxygen, NAD(P)H as one donor, and incorporation of one atom of oxygen
